Disease: lung non-squamous non-small cell carcinoma
Species: Mus musculus
Database: Alliance of Genome Resources disease annotations
Description: A lung non-small cell carcinoma that is characterized by the lack of evidence of squamous differentiation.
Identifier: DOID:0080521
Synonyms: non- squamous NSCLC
Parent terms: is a lung non-small cell carcinoma
Evidence codes: IEA electronic annotation

Associated genes (1):
- Daxx (Fas death domain-associated protein): marker via orthology, IEA based on DAXX (Hsa)
